# post-transcriptional gene silencing

Organism: Xenopus tropicalis
Source: Gene Ontology annotations
Aspect: biological process
Evidence codes: IEA electronic annotation

The inactivation of gene expression that occurs after transcription.

Genes annotated directly (1):
- dicer1 (dicer 1, ribonuclease III): acts upstream of or within, IEA

Further genes annotated to more specific terms (13):
ago2, ago3, ago4, blvrb, cnot7, ddx6, fmr1, helz, mov10, tnrc6a, tnrc6b, tnrc6c, XB5951253

Identifier: GO:0016441
Synonyms: posttranscriptional gene silencing; PTGS
Parent terms: is a post-transcriptional regulation of gene expression; is a negative regulation of gene expression
Child terms with annotated genes: regulatory ncRNA-mediated post-transcriptional gene silencing (13)
